Organism: Homo sapiens
Source: GenCC gene-disease validity submissions

Genes (1):
- POLD1 (DNA polymerase delta 1, catalytic subunit): strong (autosomal dominant, Ambry Genetics); limited (autosomal recessive, Ambry Genetics); definitive (autosomal dominant, ClinGen) PMID:23770608 PMID:25131834; strong (autosomal dominant, Genomics England PanelApp); 4 more

Disease: mandibular hypoplasia-deafness-progeroid syndrome
Identifier: MONDO:0014157
